Organism: Homo sapiens
Source: Harmonizome dataset GO Biological Process Annotations 2025
Set type: biological process
Association: gene-biological process associations from curated gene annotations
Measurement: association by literature curation

Genes (18):
ECHS1, MCCC2, IL4I1, DBT, SLC25A44, LDHD, ALDH5A1, HIBCH, ETFA, BCKDHA, BCKDK, IVD, ABAT, BCKDHB, MCCC1, ALDH6A1, ETFB, PPM1K

Set: amino acid catabolic process
Link: http://amigo.geneontology.org/amigo/term/GO:0009063
